# abnormal nucleolar chromatin organization resulting in peripheral chromatin distribution

Organism: Schizosaccharomyces pombe
Source: PomBase single-locus phenotype annotations

A cellular process phenotype observed in the vegetative growth phase of the life cycle in which nucleolar chromatin organization is abnormal, such that nucleolar chromatin is distributed in a ring-shaped structure around the nuclear periphery rather than in a crescent-shaped structure on one side of the nucleus.

Genes whose perturbation gives this phenotype (3):
- acr1 (RNA polymerase I upstream activation factor complex subunit Acr1): acr1-936 (unknown, Not assayed or wild type, microscopy) PMID:18362178
- nuc1 (DNA-directed RNA polymerase I core subunit Nuc1): nuc1-632 (unknown, Not assayed or wild type, microscopy) PMID:2537310; nuc1-632 (unknown, Not assayed or wild type, microscopy) PMID:17538026
- rrn5 (RNA polymerase I upstream activation factor complex subunit Rrn5): rrn5-S6 (unknown, Not assayed or wild type, microscopy) PMID:17538026

Identifier: FYPO:0004506
Synonyms: abnormal nucleolar chromatin organisation resulting in peripheral chromatin distribution; abnormal nucleolar chromatin organization resulting in peripheral chromatin distribution during vegetative growth; abnormal nucleolar chromatin organization resulting in ring-shaped chromatin distribution; ring-shaped nuclear chromatin distribution
Parent terms: is a abnormal nucleolar chromatin organization; is a abnormal chromatin organization resulting in peripheral chromatin distribution
